Organism: Mus musculus
Source: MSigDB 2026.2.Mm, GO biological process

Members (14):
Npy2r, Crh, Cck, Npsr1, Napepld, Pyy, Pomc, Lepr, Nmu, Rspo1, Cartpt, Ttc21b, Fto, Mc4r

Gene list: GOBP_NEGATIVE_REGULATION_OF_EATING_BEHAVIOR
negative regulation of eating behavior
Exact source: GO:1903999
